# cytokine receptor activity

Organism: Rattus norvegicus
Source: Gene Ontology annotations
Aspect: molecular function
Evidence codes: IBA biological aspect of ancestor; IEA electronic annotation; ISO sequence orthology; ISS sequence or structural similarity; TAS traceable author statement

Combining with a cytokine and transmitting the signal from one side of the membrane to the other to initiate a change in cell activity.

Genes annotated directly (8):
- Il22ra1 (interleukin 22 receptor subunit alpha 1): enables, IBA; IEA
- Cd74 (CD74 molecule): enables, ISS; IBA; ISO
- Lifr (LIF receptor subunit alpha): enables, IEA; ISS (part of plasma membrane signaling receptor complex); IBA; ISO
- Il6st (interleukin 6 cytokine family signal transducer): enables, IEA; ISS (part of plasma membrane signaling receptor complex); IBA; ISO
- Cd44 (CD44 molecule): contributes to, IBA; ISO
- Il31ra (interleukin 31 receptor A): enables, IBA; IEA; ISO
- Il5ra (interleukin 5 receptor subunit alpha): enables, TAS PMID:11606047; IEA
- Il13ra2 (interleukin 13 receptor subunit alpha 2): enables, TAS PMID:12241113; IEA; IBA; ISO

Genes annotated directly: enables, IEA; IBA (7):
- Csf2rb (colony stimulating factor 2 receptor subunit beta)
- Il12rb2 (interleukin 12 receptor subunit beta 2)
- Csf3r (colony stimulating factor 3 receptor)
- Il3ra (interleukin 3 receptor subunit alpha)
- Ifngr1 (interferon gamma receptor 1)
- Osmr (oncostatin M receptor)
- Lepr (leptin receptor)

Genes annotated directly: enables, IEA; ISO (6):
- Cntfr (ciliary neurotrophic factor receptor)
- Il7r (interleukin 7 receptor)
- Il21r (interleukin 21 receptor)
- Il6r (interleukin 6 receptor)
- Ebi3 (Epstein-Barr virus induced 3)
- Fzd4 (frizzled class receptor 4)

Genes annotated directly: enables, IBA (6):
- Ifnlr1 (interferon, lambda receptor 1)
- F3 (coagulation factor III, tissue factor)
- Il12rb1 (interleukin 12 receptor subunit beta 1)
- Il22ra2 (interleukin 22 receptor subunit alpha 2)
- Crlf1 (cytokine receptor-like factor 1)
- Ifngr2 (interferon gamma receptor 2)

Genes annotated directly: enables, IEA (12):
Il2rg, Il4r, Prlr, Csf2ra, Il13ra1, Ghr, Il12b, Il11ra1, Il9r, Il2rb, Mpl, Epor

Genes annotated directly: enables, ISO (5):
- Cx3cr1 (C-X3-C motif chemokine receptor 1)
- Flt3 (Fms related receptor tyrosine kinase 3)
- Crlf2 (cytokine receptor-like factor 2)
- Il20rb (interleukin 20 receptor subunit beta)
- Il23r (interleukin 23 receptor)

Further genes annotated to more specific terms (55):
- Gfra3 (GDNF family receptor alpha 3)
- Cxcr4 (C-X-C motif chemokine receptor 4)
- Ackr1 (atypical chemokine receptor 1 (Duffy blood group))
- Mas1 (MAS1 proto-oncogene, G protein-coupled receptor)
- Ccr7 (C-C motif chemokine receptor 7)
- Mrgprx1 (MAS related GPR family member X1)
- Gfra1 (GDNF family receptor alpha 1)
- Ccrl2 (C-C motif chemokine receptor like 2)
- Il10ra (interleukin 10 receptor subunit alpha)
- Ackr3 (atypical chemokine receptor 3)
- Il1rl2 (interleukin 1 receptor-like 2)
- Il1r1 (interleukin 1 receptor type 1)
- Il1rapl2 (interleukin 1 receptor accessory protein-like 2)
- Il18r1 (interleukin 18 receptor 1)
- Xcr1 (X-C motif chemokine receptor 1)
- Cxcr6 (C-X-C motif chemokine receptor 6)
- Il1r2 (interleukin 1 receptor type 2)
- Il17rb (interleukin 17 receptor B)
- Ccr1l1 (chemokine (C-C motif) receptor 1-like 1)
- Ccr1 (C-C motif chemokine receptor 1)
- Il17rd (interleukin 17 receptor D)
- Ackr4 (atypical chemokine receptor 4)
- Ifnar2 (interferon alpha and beta receptor subunit 2)
- Ccr6 (C-C motif chemokine receptor 6)
- Ccr4 (C-C motif chemokine receptor 4)
- Ccr9 (C-C motif chemokine receptor 9)
- Mrgprx2 (MAS related GPR family member X2)
- Ackr2 (atypical chemokine receptor 2)
- Il18rap (interleukin 18 receptor accessory protein)
- Il27ra (interleukin 27 receptor subunit alpha)
- Il1rap (interleukin 1 receptor accessory protein)
- Ccr3 (C-C motif chemokine receptor 3)
- Cd4 (Cd4 molecule)
- Il10rb (interleukin 10 receptor subunit beta)
- Il17re (interleukin 17 receptor E)
- Il17rc (interleukin 17 receptor C)
- Cxcr2 (C-X-C motif chemokine receptor 2)
- Cxcr5 (C-X-C motif chemokine receptor 5)
- Ccr8 (C-C motif chemokine receptor 8)
- Gfra4 (GDNF family receptor alpha 4)
- Gpr75 (G protein-coupled receptor 75)
- Ccr5 (C-C motif chemokine receptor 5)
- Cxcr3 (C-X-C motif chemokine receptor 3)
- Il2ra (interleukin 2 receptor subunit alpha)
- Ccr2 (C-C motif chemokine receptor 2)
- Il15ra (interleukin 15 receptor subunit alpha)
- Il17ra (interleukin 17 receptor A)
- Gpr25 (G protein-coupled receptor 25)
- Gfra2 (GDNF family receptor alpha 2)
- Ccr10 (C-C motif chemokine receptor 10)
- Ifnar1 (interferon alpha and beta receptor subunit 1)
- Gfral (GDNF family receptor alpha like)
- Gpr35 (G protein-coupled receptor 35)
- Cxcr1 (C-X-C motif chemokine receptor 1)
- Il1rl1 (interleukin 1 receptor-like 1)

Identifier: GO:0004896
Parent terms: is a transmembrane signaling receptor activity; is a immune receptor activity
Child terms with annotated genes: interleukin-33 receptor activity (2); ciliary neurotrophic factor receptor activity (4); erythropoietin receptor activity (1); granulocyte colony-stimulating factor receptor activity (1); growth hormone receptor activity (1); interferon receptor activity (4); interleukin-1 receptor activity (6); interleukin-2 receptor activity (2); interleukin-3 receptor activity (1); interleukin-4 receptor activity (1); interleukin-5 receptor activity (1); interleukin-6 receptor activity (2); interleukin-7 receptor activity (1); interleukin-9 receptor activity (1); interleukin-10 receptor activity (2); interleukin-11 receptor activity (4); oncostatin-M receptor activity (3); prolactin receptor activity (2); chemokine receptor activity (30); glial cell-derived neurotrophic factor receptor activity (5); interleukin-13 receptor activity (2); interleukin-12 receptor activity (2); interleukin-17 receptor activity (7); leptin receptor activity (1); thrombopoietin receptor activity (1); interleukin-18 receptor activity (2); interleukin-15 receptor activity (3); interleukin-16 receptor activity (1); interleukin-22 receptor activity (2); interleukin-23 receptor activity (2)
